Gene list: Gastric adenoma
Species: Homo sapiens
Database: Enrichr library DisGeNET
Set type: genes associated with a disease
Resource: https://www.disgenet.org

Genes (11):
APEX1, GNAS, TP53, ETS1, IL6ST, CLDN18, APC, KRAS, GNE, ERBB2, LRPPRC
